Motilin receptor (MLNR)
Therapeutic Target Database, clinical trial target

Gene: MLNR
Synonyms: MLNR; Gprotein coupled receptor 38
Class: GPCR rhodopsin
Function: Receptor for motilin.

Drugs by highest clinical status
Phase 4: MOTILIN (inhibitor)
Phase 2: Camicinal (modulator); Mitemcinal fumarate (agonist)
Phase 1: RWJ-68023 (antagonist); KOS-2187 (agonist); DS-3801 (agonist); GSK-1322888 (agonist)
Discontinued in Phase 2: KW-5139 (modulator); KC-11458 (modulator); SLV-305 (modulator)
Discontinued in Phase 1: SLV-311 (modulator)
Preclinical: TZP-202 (antagonist); GSK-326416 (agonist)
Investigative: MA-2029 (antagonist); ME4 (agonist); ME36 (agonist); ME67 (agonist); RQ-00201894 (agonist); GM-109 (antagonist); EM-523 (agonist); KOS1326 (agonist); [Leu13]motilin (human) (agonist); TZP-201 (antagonist); CEM-301 (agonist)
